microRNA set: NONHSAG018121
Species: Homo sapiens
Database: miEAA, NPInter mature

microRNAs (2):
- hsa-miR-493-5p
- hsa-miR-760
